Organism: Aspergillus nidulans FGSC A4
Source: Gene Ontology annotations
Aspect: biological process
Evidence codes: IEP expression pattern

Genes annotated directly (1):
- ANIA_01037 (oleate delta-12 desaturase odeA): acts upstream of or within, IEP PMID:11352908

GO term: cellular response to fatty acid
Any process that results in a change in state or activity of a cell (in terms of movement, secretion, enzyme production, gene expression, etc.) as a result of a fatty acid stimulus.
Identifier: GO:0071398
Parent terms: is a response to fatty acid; is a cellular response to lipid; is a cellular response to oxygen-containing compound
